Relations of Homo sapiens SRXN1 in curated interaction databases, through Pathway Commons

SRXN1 interacts with AHCYL1 (BioGRID) [PMID 22939629]; ATP6V1B2 (BioGRID) [PMID 22939629]; ATP6V1F (BioGRID) [PMID 22939629]; CCDC102A (BioGRID) [PMID 33961781]; CFL1 (BioGRID) [PMID 26344197]; DCAF10 (BioGRID) [PMID 33961781]; GOT1 (BioGRID) [PMID 26344197]; IGBP1 (BioGRID) [PMID 22939629]; KCNQ3 (BioGRID) [PMID 33961781]; NUP35 (BioGRID) [PMID 32344865]; PIR (BioGRID) [PMID 26344197]; PPM1G (BioGRID) [PMID 22939629]; PRDX1 (IntAct/DIP) [PMID 18172504]; PSMA5 (BioGRID) [PMID 22939629]; PSMD2 (BioGRID) [PMID 22939629]; PSMD7 (BioGRID) [PMID 22939629]; RCN1 (BioGRID) [PMID 22939629]; RSPH1 (IntAct) [PMID 35914814]; SPDL1 (BioGRID) [PMID 30258100]; SRPK2 (BioGRID) [PMID 26167880]; STAT6 (BioGRID) [PMID 22939629]; STUB1 (BioGRID) [PMID 22939629]; SULT1A1 (BioGRID) [PMID 22939629]; TACC3 (BioGRID) [PMID 22939629]; THADA (BioGRID) [PMID 22939629].
SRXN1 interacts with TLE3 (BioGRID) [PMID 22939629]; TOM1L2 (BioGRID) [PMID 22939629]; TOP3B (BioGRID) [PMID 35748872]; TPM1 (BioGRID) [PMID 22939629]; TPM2 (BioGRID) [PMID 22939629]; TPM3P4 (BioGRID) [PMID 22939629]; TPM4 (BioGRID) [PMID 22939629]; TRIOBP (BioGRID) [PMID 33961781]; TRIP6 (BioGRID) [PMID 22939629]; TTC1 (BioGRID) [PMID 22939629]; TTC9C (BioGRID) [PMID 22939629]; TTLL12 (BioGRID) [PMID 22939629]; TUBB6 (BioGRID) [PMID 22939629]; UBA2 (BioGRID) [PMID 22939629]; UBE2B (BioGRID) [PMID 22939629]; UBXN7 (BioGRID) [PMID 22939629]; UCHL5 (BioGRID) [PMID 21800051]; UNK (BioGRID) [PMID 22939629]; USP34 (BioGRID) [PMID 22939629]; USP9X (BioGRID) [PMID 22939629]; ZNRD2 (BioGRID) [PMID 22939629]; ZPR1 (BioGRID) [PMID 22939629]; ZRANB2 (BioGRID) [PMID 22939629].
SRXN1 is in a complex with PRDX1 (CORUM) [PMID 18172504].